NFATC4 (nuclear factor of activated T cells 4)
Homo sapiens, ChEA3 tissue library, breast

Content: genes co-expressed with the factor in samples of this tissue

Co-expressed genes (300):
COL6A2 PCED1A SHC2 HDAC7 TNFRSF14 AEBP1 EMILIN1 COL6A1 MXRA8 FHIP2B ARHGEF25 TSC2 APBB3 IDUA SIX5 NISCH ZSCAN18 LTBP3 PIGQ DMPK ADAMTS10 PDGFRB CPLX1 CLCN7 MIB2
STAB1 TMEM259 C1QTNF5 MYO15B MAPK8IP3 PLEKHH3 SNRNP70 DTX3 PCOLCE SPPL2B RHOT2 LZTS2 TTLL3 SLC49A3 ENGASE RCN3 EVA1B EFEMP2 PIP5K1C LZTR1 D2HGDH THBS3 WDR90 SORBS3 WASH2P
SLC22A17 BGN FCGRT ZDHHC1 TCIRG1 CLEC11A PKD1P6 TELO2 TSPOAP1 VASH1 KDM4B ADCY4 CAMTA2 IFT140 GABBR1 AC138969.4 GSDMD NFIC WDR6 TPCN1 ACAP3 TNS2 GRAMD1A AKAP8L DCHS1
PPP1R12C COL18A1 NOXA1 KAT2A DLL4 CRIP2 LAMB2 NPIPA1 RFNG ENG AP1G2 ECHDC2 MUM1 ZNF862 MEIS3 PKD1 TMEM204 ADAMTS2 ADAM33 PTOV1 SMARCD3 P3H3 INTS3 NUCB1 STAT6
TUBGCP6 SGSM2 PTP4A3 RUSF1 MAN2C1 RGL2 FAM193B MYL5 SYNGAP1 TMEM198B MZF1 MTMR9LP ZNF692 EVL WASH3P DPP7 EML3 ARHGEF17 LENG8 MCF2L PLVAP RAB3IL1 CTBP1 NKD2 POLRMT
PIDD1 CLASRP LMNTD2 PILRB ZBTB48 GLIS2 MAP1LC3A STK36 HSF4 TNK2 CYGB RP11-949J7.8 PALD1 ATG4B SSBP4 ABHD17A TLE2 MAPT RP11-1212A22.1 YJU2B NEIL1 CAPN10 LMF1 TBKBP1 INAFM1
DGKQ HIC1 TYK2 HEXD CROCC COL1A1 MAU2 MEGF6 CHKB RAB11FIP3 SCNN1D TMEM8B HDAC10 RTEL1-TNFRSF6B MED25 WBP1 DOCK6 MGRN1 DNM1 ZNF865 MATCAP1 AKAP17A CIC SCARF2 TBX3
SBNO2 TMEM119 SYMPK TECPR1 TAFAZZIN AHSA2P P4HTM PRR36 ENKD1 ADGRA2 CYBC1 NBL1 BHLHE40 PHF1 CRACR2B FASTK SSC5D COL16A1 VILL FAAH TLE5 ISLR AMDHD2 BBS1 TNRC18
PPP6R2 JMJD7-PLA2G4B TMEM175 WASH6P MICALL2 HTRA3 CHKB-CPT1B CISH IKBKB ABTB1 WASH7P METTL25B NOTCH4 MAP3K6 MBD6 FAAP100 SCAMP4 AGAP6 CPT1B SLC25A29 PLXNB1 ACVRL1 ARHGAP33 PLD3 TAF1C
CERS4 NME3 RERE RP11-514P8.6 LMF2 WDR81 GIGYF1 PRRT2 ARFGAP1 ANO8 SCRN2 SLC44A4 FLYWCH1 C1RL BTBD2 MMP2 TEPSIN FES SIRT3 HPN CACNA1C TBC1D17 AC255361.1 ADAMTS13 ZNF358
GAA RHPN1 INO80E RGL3 ANAPC2 MNMIP1 CSAD CIRBP NPDC1 CLK2 ZNF444 RHBDF1 WASHC1 OBSL1 C1orf159 USP21 YPEL3 RALGDS EBF4 POLM RING1 FLT4 PODN CCNL2 ATN1
INTS11 FAM156B ACBD4 WDR24 COL1A2 PRR12 SNED1 CTDSP1 CERCAM GFOD3P SELENON ZNF205 AC093838.4 PNPLA7 SEMA6C CCDC74B SLC12A7 LRCH4 SLC27A1 PLA2G6 ARHGEF40 CABIN1 NLGN2 PARP3 POFUT2
